Organism: Homo sapiens
Source: Harmonizome dataset PFOCR Pathway Figure Associations 2024
Set type: pathway
Association: protein-pathway associations extracted from figures in published literature
Measurement: association by literature curation

Genes (22):
BAD, BAX, BCL2, BCL2L1, BID, BIK, BMF, BNIP3, BNIP3L, CAD, CASP1, CASP10, CASP3, CASP7, CASP8, CASP9, FADD, HRK, MEF2B, NAIP, PROKR1, XIAP

Gene set: PMC3238295__F5
Bridged pairs and shared edges between 2ROs in the apoptosis pathway (Pathway Figure Optical Character Recognition, )
Study: PMC3238295
Link: https://pfocr.wikipathways.org/figures/PMC3238295__F5.html
